# decreased cell population proliferation in myotome

Organism: Xenopus laevis
Source: Xenbase phenotype annotations

A decreased occurrence of cell population proliferation in myotome.

Genes whose perturbation gives this phenotype (2):
- lbx1.L (ladybird homeobox 1 L homeolog): morpholino injection PMID:16339190
- lbx1.S (ladybird homeobox 1 S homeolog): morpholino injection PMID:16339190

Identifier: XPO:0138429
